Organism: Rattus norvegicus
Source: miEAA, GO Annotations indirect mature

microRNAs (1):
- rno-miR-17-5p

microRNA set: ATP-dependent protein disaggregase activity (GO:0140545)
